positive regulation of chemokine (C-C motif) ligand 5 production
Macaca mulatta, Gene Ontology annotations

Any process that activates or increases the frequency, rate, or extent of production of chemokine (C-C motif) ligand 5.

Identifier: GO:0071651
Synonyms: positive regulation of CCL5 production; positive regulation of RANTES production; positive regulation of Regulated upon Activation, Normal T-cell Expressed, and Secreted production
Parent terms: is a positive regulation of chemokine production; is a regulation of chemokine (C-C motif) ligand 5 production
Regulates: positively regulates chemokine (C-C motif) ligand 5 production
Aspect: biological process
Evidence codes: IEA electronic annotation

Genes annotated directly: involved in, IEA (4):
- A0A5F7ZV16
- MAVS (mitochondrial antiviral signaling protein)
- TICAM2 (TIR domain containing adaptor molecule 2)
- TRPV4 (transient receptor potential cation channel subfamily V member 4)
